GO term: regulation of behavioral fear response
Species: Canis lupus familiaris
Database: Gene Ontology annotations
Description: Any process that modulates the frequency, rate or extent of behavioral fear response.
Identifier: GO:2000822
Synonyms: regulation of behavioural fear response
Parent terms: is a regulation of defense response; is a regulation of behavior; is a regulation of fear response
Regulates: regulates behavioral fear response
Child terms with annotated genes: positive regulation of behavioral fear response (2)
Aspect: biological process
Evidence codes: IEA electronic annotation

Genes annotated directly (2):
- APOE (apolipoprotein E): involved in, IEA
- SHANK3 (SH3 and multiple ankyrin repeat domains 3): involved in, IEA

Further genes annotated to more specific terms (2):
DRD2, GRP
